GO term: positive regulation of cytokine production
Species: Xenopus laevis
Database: Gene Ontology annotations
Description: Any process that activates or increases the frequency, rate or extent of production of a cytokine.
Identifier: GO:0001819
Synonyms: up regulation of cytokine production; up-regulation of cytokine production; upregulation of cytokine production
Parent terms: is a regulation of cytokine production; is a positive regulation of gene expression; is a positive regulation of multicellular organismal process
Regulates: positively regulates cytokine production
Child terms with annotated genes: positive regulation of type I interferon production (4); positive regulation of chemokine production (1); positive regulation of interleukin-1 production (6); positive regulation of interleukin-6 production (1); positive regulation of tumor necrosis factor superfamily cytokine production (1)
Aspect: biological process
Evidence codes: IEA electronic annotation; ISS sequence or structural similarity

Genes annotated directly (3):
- jak2.L (Janus kinase 2 (a protein tyrosine kinase) L homeolog): acts upstream of or within, IEA
- ripk2.L (receptor interacting serine/threonine kinase 2 L homeolog): acts upstream of or within, IEA
- ripk2.S (receptor interacting serine/threonine kinase 2 S homeolog): acts upstream of or within, IEA

Genes annotated directly: acts upstream of or within, ISS (5):
batf.L casp1.L casp1.S scamp5.2.L scamp5.2.S

Further genes annotated to more specific terms (9):
frmd8.L, gapdh.S, ikbke.L, p2rx7.L, panx1.L, panx2.L, panx2.S, tbk1.L, tlr3.L
